# subcutaneous panniculitis-like T-cell lymphoma

Organism: Rattus norvegicus
Source: Alliance of Genome Resources disease annotations
Evidence codes: IEA electronic annotation

A primary cutaneous T-cell non-Hodgkin lymphoma characterized by infiltration of subcutaneous tissue by neoplastic alpha-beta cytotoxic T cells mimicking panniculitis. Homozygous or compound heterozygous mutation in the HAVCR2 gene may contribute to development of this disease, with some evidence of incomplete penetrance.

Associated genes (1):
- Havcr2 (hepatitis A virus cellular receptor 2): implicated via orthology, IEA based on HAVCR2 (Hsa)

Identifier: DOID:0070662
Synonyms: HAVCR2-RELATED CONDITION; SPTCL
Parent terms: is a primary cutaneous T-cell non-Hodgkin lymphoma; is a panniculitis
